PIGN (Homo sapiens): relations recorded in MSigDB transcription factor motif sets

PIGN has its expression controlled by CUX1; REPIN1; SP1.